GO term: glycerone-phosphate O-acyltransferase activity
Species: Mus musculus
Database: Gene Ontology annotations
Description: Catalysis of the reaction: acyl-CoA + glycerone phosphate = 1-acylglycerone 3-phosphate + CoA.
Identifier: GO:0016287
Parent terms: is a O-acetyltransferase activity
Aspect: molecular function
Evidence codes: IBA biological aspect of ancestor; IDA direct assay; IEA electronic annotation; IMP mutant phenotype; ISO sequence orthology

Genes annotated directly (1):
- Gnpat (glyceronephosphate O-acyltransferase): enables, IDA PMID:10395968; IDA PMID:11792727; IMP PMID:12874108; IEA; 2 more
